Organism: Xenopus tropicalis
Source: Alliance of Genome Resources disease annotations
Evidence codes: IEA electronic annotation

Associated genes (1):
- slc5a7 (solute carrier family 5 (sodium/choline cotransporter), member 7): implicated via orthology, IEA based on SLC5A7 (Hsa)

Disease: congenital myasthenic syndrome 20
A congenital myasthenic syndrome characterized by autosomal recessive inheritance of severe hypotonia associated with episodic apnea that has material basis in homozygous or compound heterozygous mutation in the SLC5A7 gene on chromosome 2q12.
Identifier: DOID:0110661
Synonyms: CMS20; congenital myasthenic syndrome 20 presynaptic
Parent terms: is a autosomal recessive disease; is a congenital myasthenic syndrome
